# VHS

Organism: Homo sapiens
Source: Harmonizome dataset InterPro Predicted Protein Domain Annotations
Set type: protein domain
Association: protein-protein domain associations by sequence similarity to domain signatures
Measurement: association by computational motif search

Genes (9):
HGS STAM TOM1L1 GGA1 STAM2 GGA2 TOM1 TOM1L2 GGA3

Link: https://www.ebi.ac.uk/interpro/entry/IPR002014
